Laterality defects dominant
Homo sapiens, Enrichr library Rare Diseases AutoRIF ARCHS4 Predictions

Set type: genes associated with a disease
Resource: https://amp.pharm.mssm.edu/geneshot/

Genes (200):
MEGF8, CCDC187, CTIF, DNAJB2, MXRA7, FAM163B, MLLT1, DNM1, LMTK3, HDAC11, SLC17A7, ATN1, THRA, PLEKHB1, BTBD2, LYNX1, EPB41L1, CEND1, RNF187, SLC22A17, NISCH, DRC1, CPLX1, MTSS2, VSTM2L,
RUNDC3A, SYN2, CNTNAP1, AC138969.4, RAB6B, CADM4, TNPO2, CROCC, CIC, CFAP65, PLXNB1, MTCL2, SPTAN1, PDZD4, ARHGAP35, DNAAF3, TPPP, SORBS3, ATP2A2, BCL2L2, AGAP1, CDC42BPB, GDI1, SYP, KIF1A,
SEPTIN5, PPFIA4, PPP2R2C, MAP4, BRSK1, PHLDB1, CERS1, TEKT1, ABCA2, KCNQ2, TSPAN9, CRACDL, CRIP2, NCDN, MCF2L, FAM131B, KCNC1, GGT7, MT-ND3, IQCE, RERE, ADORA1, CLSTN3, KCNJ9, SPTBN2,
TOM1L2, SPATA18, ZBTB47, DYNLL2, KNDC1, ADAM11, ASPNAT, NTN1, PTGDS, ADGRB2, CHD5, NLGN2, APLP1, DDR1, AGAP3, IFT140, TPPP3, PTOV1, BRSK2, ZSCAN18, STX1B, ZNF358, ARHGEF17, CPLX2, P4HTM,
KCNH3, GIT1, PACS2, MAPK8IP1, STXBP1, DLG4, MAP1A, ACAP3, ZC3H7B, PHF2, DNAJC6, CTXN1, PPFIA3, NDRG2, REEP2, MAP3K10, B3GAT1, NDRG4, CEP170B, MTURN, SMARCD3, LRP3, CLIP3, SHC2, MAPRE3,
NPIPA1, ZCCHC24, GNAO1, CAMK2A, CFAP46, RP5-1187M17.10, CADM3, MAPK8IP2, CFAP126, KIF5A, CALM3, SYNGAP1, SCAMP5, SLC25A23, SREBF2, BAIAP3, OGDHL, SGSM2, CAMK2B, FAIM2, EPN1, FAM81B, ATP1A3, ARHGEF25, DAB2IP,
PIP5K1C, MICAL3, MAPK4, PSD, PKD1P1, APBB1, RIMS3, B4GALNT4, CDK18, FBXL19, RP11-958N24.1, HIPK2, HECTD4, PRRC2B, DTX3, CRTC1, NCS1, SPTBN4, NYAP1, KLC2, WNK2, YWHAG, LGI3, ARHGAP33, NRXN2,
SNTA1, DIRAS1, SLC12A5, SYN1, ATP9A, NFASC, TAOK2, SBF1, FAM168A, MEIS3, ZMYND10, TEF, SRCIN1, MAPK8IP3, HCN2, BSN, ADGRL1, SLC8A2, ARHGEF4, ARHGAP39, CSNK1E, CD81, RNF208, CLIP2, GRIK5
